# DNA biosynthetic process

Organism: Drosophila melanogaster
Source: Gene Ontology annotations
Aspect: biological process
Evidence codes: IDA direct assay; IEA electronic annotation

The biosynthetic process resulting in the formation of DNA.

Genes annotated directly (2):
- PolQ (DNA polymerase theta): involved in, IDA PMID:10343651
- PolZ1 (DNA polymerase zeta subunit 1): involved in, IDA PMID:15175013; IEA

Genes annotated directly: involved in, IEA (11):
CHKov1, DNAlig1, DNAlig3, DNAlig4, PolA1, PolD1, PolE1, PolG1, PolI, PolrMT, Rev1

Complexes and other annotated entities (3):
- DNA polymerase delta complex: involved in, IEA
- Mitochondrial DNA polymerase gamma complex: involved in, IEA
- DNA polymerase epsilon complex: involved in, IEA

Further genes annotated to more specific terms (40):
Blm, Brca2, Caf1-55, Cdc7, chif, Cul4, CycE, CycG, Dp, dup, E2f1, Gar1, geminin, hd, Mcm6, mh, mip120, mip130, mip40, mir-318, mir-7, mtSSB, Myb, okr, Orc1,
Orc2, PCNA, PCNA2, pic, PolD2, PolD3, POLDIP2, PolE2, PolH, PolZ2, rad50, Rbf, RecQ4, RPA1, ttk

Identifier: GO:0071897
Synonyms: DNA anabolism; DNA biosynthesis; DNA formation; DNA synthesis
Parent terms: is a DNA metabolic process; is a nucleic acid biosynthetic process
Child terms with annotated genes: DNA synthesis involved in DNA repair (9); DNA amplification (24); RNA-templated DNA biosynthetic process (4); DNA synthesis involved in DNA replication (15)
